Organism: Homo sapiens
Source: miEAA, miRBase Seed family mature

microRNAs (1):
- hsa-miR-4766-3p

microRNA set: UAGCAAU
